RNF103 (Homo sapiens): relations recorded in curated interaction databases

RNF103 interacts with ATXN2L (BioGRID) [PMID 32614325]; CBR1 (BioGRID) [PMID 32614325]; COPS2 (BioGRID) [PMID 32614325]; CTSB (BioGRID) [PMID 32614325]; DERL1 (BioGRID/HPRD) [PMID 18675248]; DIS3 (BioGRID) [PMID 32614325]; DISC1 (IntAct) [PMID 31413325]; HADH (BioGRID) [PMID 32614325]; HYOU1 (BioGRID) [PMID 32614325]; IDH2 (BioGRID) [PMID 32614325]; PDLIM1 (BioGRID) [PMID 32614325]; PEPD (BioGRID) [PMID 32614325]; RNF148 (BioGRID) [PMID 32614325]; RNF185 (BioGRID) [PMID 32614325]; UBE2D1 (IntAct/BioGRID) [PMID 19690564]; UBE2D2 (IntAct/BioGRID) [PMID 19690564]; UBE2D3 (IntAct/BioGRID) [PMID 19690564]; UBE2D4 (IntAct/BioGRID) [PMID 19690564]; UBE2E1 (BioGRID) [PMID 18615712]; UBE2E2 (BioGRID) [PMID 18615712, 25224329]; UBE2H (IntAct/BioGRID) [PMID 19690564]; UBE2L3 (BioGRID) [PMID 18615712]; UBE2N (IntAct/BioGRID) [PMID 16215985, 18615712, 19690564]; UBE2W (IntAct/BioGRID) [PMID 19690564]; UBE2Z (IntAct/BioGRID) [PMID 19690564].
RNF103 interacts with VCP (BioGRID/HPRD) [PMID 18675248]; YTHDC1 (BioGRID) [PMID 34048709].